# Respiratory syncytial virus (RSV) attachment and entry

Organism: Homo sapiens
Source: Harmonizome dataset Reactome Pathways 2024
Set type: pathway
Association: protein-pathway associations from curated pathways
Measurement: association by literature curation

Genes (24):
AGRN CD14 CX3CR1 EGFR FURIN GPC1 GPC2 GPC3 GPC4 GPC5 GPC6 HSPG2 IGF1R LY96 NUCLEOLIN OCA2 RAB5A RAB5B RAB5C SDC1 SDC2 SDC3 SDC4 TLR4

Link: https://reactome.org/PathwayBrowser/#/R-HSA-9820960
